microRNA set: glucose binding (GO:0005536)
Species: Mus musculus
Database: miEAA, GO Annotations indirect mature

microRNAs (15):
mmu-let-7b-5p mmu-miR-122-5p mmu-miR-1251-5p mmu-miR-15a-5p mmu-miR-181b-5p mmu-miR-1969 mmu-miR-329-3p mmu-miR-335-3p mmu-miR-340-5p mmu-miR-362-3p mmu-miR-384-3p mmu-miR-466f-3p mmu-miR-466i-3p mmu-miR-466m-3p mmu-miR-466o-3p
